Phenotype: muscle cell of abdominal 2 ventral oblique muscle 2
Species: Drosophila melanogaster
Database: FlyBase phenotype annotations (phenotypic class, or the anatomical structure affected)
Description: Any muscle cell (FBbt:00005074) that is part of some abdominal 2 ventral oblique muscle 2 (FBbt:00058521).
Identifier: FBbt:00000703
Synonyms: A2 VO2 cell
Parent terms: is a muscle cell of A1-7 ventral oblique muscle 2; is a abdominal 2 ventral oblique muscle cell; part of abdominal 2 ventral oblique muscle 2

Genes whose perturbation gives this phenotype (2):
- insc (inscuteable): insc<3> PMID:7615665
- rho (rhomboid): rho<5> PMID:8426233
